mannose:sodium symporter activity
Xenopus tropicalis, Gene Ontology annotations

Enables the transfer of a solute or solutes from one side of a membrane to the other according to the reaction: D-mannose(out) + Na+(out) = D-mannose(in) + Na+(in).

Identifier: GO:0140929
Parent terms: is a carbohydrate:monoatomic cation symporter activity; is a solute:sodium symporter activity; is a mannose transmembrane transporter activity
Aspect: molecular function
Evidence codes: IBA biological aspect of ancestor

Genes annotated directly (1):
- slc5a10 (solute carrier family 5 (sodium/sugar cotransporter), member 10): enables, IBA
